FAF1 (Homo sapiens): relations recorded in curated interaction databases

FAF1 interacts with ACTB (BioGRID) [PMID 35704671]; ACTG1 (BioGRID) [PMID 28443643]; ACTN1 (BioGRID) [PMID 28443643]; AKT1 (BioGRID) [PMID 28443643]; ALDOC (BioGRID) [PMID 28443643]; ALPP (BioGRID) [PMID 18775313]; AMFR (IntAct/BioGRID) [PMID 18775313]; ANXA1 (IntAct/BioGRID) [PMID 21900206]; ANXA7 (IntAct/BioGRID) [PMID 21900206]; ARHGAP5 (BioGRID) [PMID 35704671]; ASCC2 (IntAct/BioGRID/HPRD) [PMID 16169070]; ASPSCR1 (BioGRID) [PMID 26389662, 28443643]; ATP5F1A (BioGRID) [PMID 28443643]; ATP5F1B (BioGRID) [PMID 28443643]; ATP6V1A (BioGRID) [PMID 28443643]; BABAM1 (BioGRID) [PMID 28443643]; BAG5 (BioGRID) [PMID 28443643]; BAG6 (BioGRID) [PMID 24885147]; BAP1 (BioGRID) [PMID 35446349]; BHLHA15 (IntAct/BioGRID) [PMID 28514442, 33961781]; BRCC3 (BioGRID) [PMID 35831314]; BTBD9 (BioGRID) [PMID 26389662]; BTRC (BioGRID) [PMID 22730322, 28443643]; BUB3 (BioGRID) [PMID 28443643]; CACYBP (BioGRID) [PMID 28443643].
FAF1 interacts with CARM1 (BioGRID) [PMID 22863883]; CARS1 (BioGRID) [PMID 22863883]; CASP8 (BioGRID/HPRD) [PMID 12702723, 21282461, 28414080]; CBS (IntAct) [PMID 35914814]; CBX3 (BioGRID) [PMID 26344197]; CCT3 (BioGRID) [PMID 28443643]; CCT4 (BioGRID) [PMID 28443643]; CCT7 (BioGRID) [PMID 28443643]; CCT8 (BioGRID) [PMID 28443643]; CD274 (BioGRID) [PMID 32941674]; CD40 (BioGRID) [PMID 24810049]; CDC5L (IntAct/BioGRID) [PMID 20467437]; CDC73 (IntAct/BioGRID) [PMID 21900206]; CDKN1A (IntAct/BioGRID) [PMID 21900206]; CDT1 (BioGRID) [PMID 26842564]; CFTR (IntAct) [PMID 36012204]; CHCHD10 (IntAct/BioGRID) [PMID 28514442, 33961781]; CHCHD2 (BioGRID) [PMID 33961781]; CHM (IntAct) [PMID 19615732]; CLEC3A (IntAct/BioGRID) [PMID 28514442]; CREBBP (BioGRID) [PMID 28680062]; CSNK2A1 (HPRD) [PMID 11378439]; CSNK2B (IntAct/BioGRID/HPRD) [PMID 10094392, 11378439]; CSTF1 (BioGRID) [PMID 28443643]; CSTF3 (BioGRID) [PMID 28443643].
FAF1 interacts with CTNNB1 (BioGRID) [PMID 21411632, 22730322, 26456834]; CTPS2 (BioGRID) [PMID 28443643]; CTTN (BioGRID) [PMID 28443643]; CUL1 (IntAct/BioGRID) [PMID 18775313, 22730322, 28443643]; CUL2 (IntAct/BioGRID) [PMID 18775313]; CUL3 (IntAct/BioGRID) [PMID 18775313, 28443643]; CYB5R3 (BioGRID) [PMID 28443643]; DCTN2 (BioGRID) [PMID 28443643]; DDOST (BioGRID) [PMID 24885147]; DDX17 (BioGRID) [PMID 28443643]; DDX5 (BioGRID) [PMID 28443643]; DDX54 (BioGRID) [PMID 33961781]; DIABLO (BioGRID) [PMID 35831314]; DNAJA1 (BioGRID) [PMID 26344197]; DNAJB11 (IntAct/BioGRID) [PMID 21900206]; EDEM1 (BioGRID) [PMID 32423001]; EEF1A1 (BioGRID) [PMID 28443643]; EEF1B2 (BioGRID) [PMID 28443643]; EEF1D (BioGRID) [PMID 28443643]; EEF1G (BioGRID) [PMID 28443643]; EEF2 (BioGRID) [PMID 28443643]; EIF4A1 (BioGRID) [PMID 28443643]; ENO1 (BioGRID) [PMID 28443643]; EP300 (BioGRID) [PMID 33742100]; EPRS1 (BioGRID) [PMID 28443643].
FAF1 interacts with ERLIN2 (BioGRID) [PMID 28443643]; FADD (BioGRID/HPRD) [PMID 12702723]; FAF2 (HPRD) [PMID 12372427]; FAM114A1 (BioGRID) [PMID 22863883]; FARSB (BioGRID) [PMID 22863883]; FAS (BioGRID/HPRD) [PMID 8524870, 9740801, 10462485, 12372427, 12702723]; FBXO45 (BioGRID) [PMID 28443643]; FBXW11 (IntAct/BioGRID) [PMID 18775313, 22730322]; FMR1 (IntAct) [PMID 31413325]; G3BP1 (IntAct/BioGRID) [PMID 19615732, 28443643]; GAPDH (BioGRID) [PMID 28443643]; GAPVD1 (BioGRID) [PMID 35831314]; GART (BioGRID) [PMID 22863883]; GET3 (BioGRID) [PMID 24885147]; GET4 (BioGRID) [PMID 24885147]; GRN (IntAct) [PMID 32814053]; GRWD1 (BioGRID) [PMID 28443643]; H1-10 (BioGRID) [PMID 28443643]; H1-2 (BioGRID) [PMID 28443643]; H4C1 (BioGRID) [PMID 22863883]; H4C11 (BioGRID) [PMID 22863883]; H4C12 (BioGRID) [PMID 22863883]; H4C13 (BioGRID) [PMID 22863883]; H4C14 (BioGRID) [PMID 22863883]; H4C15 (BioGRID) [PMID 22863883].
FAF1 interacts with H4C16 (BioGRID) [PMID 22863883]; H4C2 (BioGRID) [PMID 22863883]; H4C3 (BioGRID) [PMID 22863883]; H4C4 (BioGRID) [PMID 22863883]; H4C5 (BioGRID) [PMID 22863883]; H4C6 (BioGRID) [PMID 22863883]; H4C8 (BioGRID) [PMID 22863883]; H4C9 (BioGRID) [PMID 22863883]; HIF1A (BioGRID) [PMID 18775313]; HIRIP3 (BioGRID) [PMID 22863883]; HMGB1 (BioGRID) [PMID 28443643]; HNRNPA1 (BioGRID) [PMID 28443643]; HNRNPA2B1 (BioGRID) [PMID 28443643]; HNRNPA3 (BioGRID) [PMID 28443643]; HNRNPAB (BioGRID) [PMID 28443643]; HNRNPF (BioGRID) [PMID 28443643]; HNRNPH1 (BioGRID) [PMID 28443643]; HNRNPK (BioGRID) [PMID 28443643]; HNRNPL (BioGRID) [PMID 28611215]; HNRNPM (BioGRID) [PMID 28443643]; HNRNPU (BioGRID) [PMID 28443643]; HRNR (BioGRID) [PMID 28443643]; HSD17B10 (IntAct/BioGRID) [PMID 21900206]; HSP90AA1 (BioGRID) [PMID 28443643]; HSP90AB1 (BioGRID) [PMID 28443643].
FAF1 interacts with HSPA1A (IntAct/BioGRID) [PMID 23414517, 28443643, 32687490, 33961781, 35704671]; HSPA1B (IntAct/BioGRID) [PMID 23414517, 28443643, 32687490, 33961781, 35704671]; HSPA2 (BioGRID) [PMID 26389662, 33961781]; HSPA4 (BioGRID) [PMID 15596450, 22863883, 22876279, 23293021, 28443643, 35704671]; HSPA4L (BioGRID) [PMID 28443643]; HSPA5 (BioGRID) [PMID 28443643]; HSPA6 (BioGRID) [PMID 28443643]; HSPA7 (BioGRID) [PMID 23414517, 28443643, 32687490, 33961781, 35704671]; HSPA8 (BioGRID) [PMID 15596450, 28443643, 33961781, 35704671]; HSPA9 (BioGRID) [PMID 28443643]; HSPD1 (BioGRID) [PMID 28443643]; HSPH1 (BioGRID) [PMID 22863883, 28443643]; IGF2 (IntAct/BioGRID) [PMID 21900206]; IGF2BP1 (BioGRID) [PMID 28443643]; IKBKB (BioGRID) [PMID 17684021]; ILF3 (BioGRID) [PMID 28443643]; ILK (BioGRID) [PMID 22863883]; IMPDH2 (BioGRID) [PMID 28443643]; IPO5 (BioGRID) [PMID 26811330]; IQGAP1 (BioGRID) [PMID 35704671]; ISG15 (BioGRID) [PMID 34599178]; ITGB1BP1 (IntAct/BioGRID) [PMID 21900206]; KARS1 (BioGRID) [PMID 28443643]; KBTBD7 (IntAct/BioGRID) [PMID 18775313]; KCTD10 (BioGRID) [PMID 26389662].
FAF1 interacts with KCTD13 (BioGRID) [PMID 26389662]; KHDRBS1 (BioGRID) [PMID 28443643]; KHSRP (BioGRID) [PMID 28443643]; KLHDC4 (BioGRID) [PMID 35831314]; KLHL22 (IntAct/BioGRID) [PMID 18775313]; KPNB1 (BioGRID) [PMID 28443643]; KRT1 (BioGRID) [PMID 28443643]; KRT10 (BioGRID) [PMID 28443643]; KRT14 (BioGRID) [PMID 28443643]; KRT2 (BioGRID) [PMID 28443643]; KRT5 (BioGRID) [PMID 28443643]; KRT8 (BioGRID) [PMID 28443643]; KRT9 (BioGRID) [PMID 28443643]; LDHA (BioGRID) [PMID 28443643]; LDHB (BioGRID) [PMID 28443643]; LIMA1 (BioGRID) [PMID 35831314]; LMBR1L (BioGRID) [PMID 31073040]; MAGIX (IntAct/BioGRID) [PMID 26186194, 28514442, 33961781]; MCM3 (BioGRID) [PMID 28443643]; MCM5 (BioGRID) [PMID 28443643]; MDH2 (BioGRID) [PMID 28443643]; MEPCE (BioGRID) [PMID 29845934]; MIOS (BioGRID) [PMID 26389662, 28443643]; MLF2 (BioGRID) [PMID 28443643]; MMAB (BioGRID) [PMID 26389662].
FAF1 interacts with MYCBP2 (BioGRID) [PMID 26389662]; MYH9 (BioGRID) [PMID 35704671]; NACA (BioGRID) [PMID 28443643]; NCL (BioGRID) [PMID 28443643]; NEDD8 (BioGRID) [PMID 33665565]; NEUROG3 (BioGRID) [PMID 33961781]; NGLY1 (BioGRID) [PMID 16807242, 28443643]; NLRP12 (BioGRID) [PMID 17046979]; NLRP2 (BioGRID) [PMID 17046979]; NLRP3 (BioGRID) [PMID 17046979]; NLRP7 (BioGRID) [PMID 17046979]; NLRX1 (BioGRID) [PMID 28542569]; NONO (BioGRID) [PMID 28443643]; NPLOC4 (IntAct/DIP/BioGRID) [PMID 18775313, 21645854, 21914798, 23293021, 26389662, 28443643 and 1 more]; NPM1 (BioGRID) [PMID 28443643]; NR1H2 (IntAct/BioGRID) [PMID 21900206]; NR3C2 (BioGRID) [PMID 14978255, 30935967]; NR4A1 (IntAct/BioGRID) [PMID 21900206]; NSFL1C (BioGRID) [PMID 26389662, 28443643]; NTRK1 (BioGRID) [PMID 25921289]; NUDC (BioGRID) [PMID 28443643]; NUDT21 (BioGRID) [PMID 22939629]; NUP98 (BioGRID) [PMID 26389662, 28443643]; OAT (BioGRID) [PMID 28443643]; OPTN (BioGRID) [PMID 31723608].
FAF1 interacts with PABPC1 (BioGRID) [PMID 28443643]; PAICS (BioGRID) [PMID 28443643]; PARP1 (BioGRID) [PMID 27662363, 28443643]; PAWR (BioGRID) [PMID 35704671]; PDIA6 (BioGRID) [PMID 28443643]; PGK1 (BioGRID) [PMID 28443643]; PHB1 (BioGRID) [PMID 28443643]; PHB2 (BioGRID) [PMID 28443643]; PHGDH (BioGRID) [PMID 28443643]; PJA2 (IntAct/BioGRID) [PMID 18775313]; PKM (BioGRID) [PMID 28443643]; PLAA (IntAct) [PMID 18775313]; PLOD2 (BioGRID) [PMID 22863883]; PLS3 (BioGRID) [PMID 28443643]; PPM1G (BioGRID) [PMID 22863883]; PPP2R5C (BioGRID) [PMID 22863883]; PRCC (IntAct/BioGRID) [PMID 28514442]; PREX1 (BioGRID) [PMID 35831314]; PRKN (BioGRID) [PMID 23307929, 29223129, 35256949]; PRM2 (BioGRID) [PMID 33961781]; PRMT3 (BioGRID) [PMID 22863883]; PSMC1 (BioGRID) [PMID 28443643]; PSMC2 (BioGRID) [PMID 28443643]; PUF60 (BioGRID) [PMID 22863883]; QPCTL (BioGRID) [PMID 28443643].
FAF1 interacts with RAD23A (BioGRID) [PMID 19013454]; RAE1 (BioGRID) [PMID 19615732, 26389662, 28443643]; RANBP3 (BioGRID) [PMID 22863883]; RAP1A (BioGRID/HPRD) [PMID 15207703]; RAP1B (IntAct/BioGRID) [PMID 21900206]; RARA (BioGRID) [PMID 28443643]; RCC1 (IntAct/BioGRID) [PMID 21900206]; RCC2 (BioGRID) [PMID 28443643]; RECQL4 (BioGRID) [PMID 29229926]; RELA (BioGRID/HPRD) [PMID 14600157, 28414080]; RFC3 (BioGRID) [PMID 28443643]; RNF126 (BioGRID) [PMID 28443643]; RNF43 (BioGRID) [PMID 35676246]; RO60 (BioGRID) [PMID 22863883]; RPA1 (BioGRID) [PMID 28443643]; RPL13 (BioGRID) [PMID 28443643]; RPL24 (BioGRID) [PMID 22863883]; RPL4 (BioGRID) [PMID 28443643]; RPL5 (BioGRID) [PMID 28443643]; RPL7A (BioGRID) [PMID 28443643]; RPL8 (BioGRID) [PMID 28443643]; RPLP0 (BioGRID) [PMID 28443643]; RPN2 (BioGRID) [PMID 24885147]; RPS27A (BioGRID) [PMID 35704671]; RPS3 (BioGRID) [PMID 28443643].
FAF1 interacts with RPS3A (BioGRID) [PMID 28443643]; RPS4X (BioGRID) [PMID 28443643]; RPSA (BioGRID) [PMID 28443643]; RUNX1 (BioGRID) [PMID 28533407]; RUVBL1 (BioGRID) [PMID 28443643]; SAMHD1 (BioGRID) [PMID 22863883]; SBSN (BioGRID) [PMID 28443643]; SCHIP1 (IntAct) [PMID 20195357]; SEC13 (BioGRID) [PMID 28443643]; SEC23A (BioGRID) [PMID 22863883]; SEH1L (BioGRID) [PMID 28443643]; SERBP1 (BioGRID) [PMID 28443643]; SET (BioGRID) [PMID 22863883]; SF1 (BioGRID) [PMID 22863883]; SIRT6 (IntAct/BioGRID) [PMID 21900206]; SKIL (IntAct/BioGRID/HPRD) [PMID 15231748]; SKP1 (IntAct/BioGRID) [PMID 18775313, 22730322]; SLC25A11 (BioGRID) [PMID 28443643]; SLC25A5 (BioGRID) [PMID 28443643]; SLC2A8 (BioGRID) [PMID 33961781]; SNIP1 (IntAct/HPRD) [PMID 15231748]; SPOP (BioGRID) [PMID 28805822]; SPRED1 (IntAct) [PMID 32814053]; SRPRB (BioGRID) [PMID 28443643]; SRSF1 (BioGRID) [PMID 28443643].
FAF1 interacts with ST13 (BioGRID) [PMID 28443643]; STIP1 (BioGRID) [PMID 33239621]; STK38 (BioGRID) [PMID 28443643]; STOML2 (BioGRID) [PMID 28443643]; STUB1 (BioGRID) [PMID 28443643]; SUGT1 (BioGRID) [PMID 28443643]; SUMO1 (BioGRID) [PMID 30935967]; SWAP70 (BioGRID) [PMID 22863883]; SYNCRIP (BioGRID) [PMID 28443643]; TAF1D (IntAct/BioGRID) [PMID 21900206]; TCEAL1 (IntAct/BioGRID) [PMID 26186194, 28514442, 33961781]; TCP1 (BioGRID) [PMID 28443643]; TGFBR2 (BioGRID) [PMID 28443643]; TK1 (IntAct/BioGRID) [PMID 21900206]; TLN1 (BioGRID) [PMID 22863883]; TNFAIP1 (BioGRID) [PMID 26389662, 28443643]; TNNT1 (IntAct/BioGRID) [PMID 21900206]; TNP2 (BioGRID) [PMID 33961781]; TRIM21 (BioGRID) [PMID 28443643]; TRIM25 (BioGRID) [PMID 29117863]; TRIM28 (BioGRID) [PMID 28443643]; TRIM67 (BioGRID) [PMID 36215168]; TSC22D1 (IntAct/BioGRID) [PMID 21900206]; TUBA1C (BioGRID) [PMID 28443643]; TUBB (BioGRID) [PMID 28443643, 35704671].
FAF1 interacts with TUBB2A (BioGRID) [PMID 28443643]; TUBB2B (BioGRID) [PMID 28443643]; TUBB4B (BioGRID) [PMID 28443643]; TUFM (BioGRID) [PMID 28443643]; UBA52 (BioGRID) [PMID 35704671]; UBB (BioGRID) [PMID 28443643, 35704671]; UBC (BioGRID) [PMID 15743842, 18775313, 19722279, 22876279, 23293021, 23314748 and 5 more]; UBE2I (BioGRID) [PMID 30935967]; UBE3C (BioGRID) [PMID 35831314]; UBL4A (BioGRID) [PMID 24885147]; UBQLN2 (BioGRID) [PMID 28443643, 33277362]; UBR1 (IntAct/BioGRID) [PMID 18775313]; UBR2 (IntAct/BioGRID) [PMID 18775313]; UBR4 (IntAct/BioGRID) [PMID 18775313]; UBXN1 (BioGRID) [PMID 26389662]; UBXN2A (BioGRID) [PMID 28443643]; UBXN2B (BioGRID) [PMID 26389662]; UBXN6 (BioGRID) [PMID 26389662, 28443643]; UBXN7 (BioGRID) [PMID 26389662, 35831314]; UFD1 (IntAct/DIP/BioGRID) [PMID 18775313, 21645854, 21914798, 23293021, 26389662, 28443643]; UGP2 (BioGRID) [PMID 22863883]; UROD (IntAct/BioGRID) [PMID 21900206]; USP11 (BioGRID) [PMID 26389662, 28443643, 33567341]; VAPA (BioGRID) [PMID 24885147, 26389662, 28443643]; VAPB (BioGRID) [PMID 24885147, 26389662, 28443643].
FAF1 interacts with VCP (IntAct/DIP/BioGRID) [PMID 15743842, 18775313, 20057067, 21645854, 21914798, 22102026 and 9 more]; VCPIP1 (IntAct/BioGRID) [PMID 18775313]; VDAC1 (BioGRID) [PMID 28443643]; VDAC2 (BioGRID) [PMID 28443643]; VDAC3 (BioGRID) [PMID 28443643]; VIRMA (BioGRID) [PMID 29507755]; WDR24 (BioGRID) [PMID 26389662]; WDR26 (IntAct/BioGRID) [PMID 18775313]; WDR59 (BioGRID) [PMID 26389662, 28443643]; WDR6 (BioGRID) [PMID 35831314]; WWP2 (BioGRID) [PMID 35331737]; XIAP (BioGRID) [PMID 28414080]; XPO7 (BioGRID) [PMID 22863883]; XRCC6 (BioGRID) [PMID 28443643]; YBX1 (BioGRID) [PMID 28443643]; YTHDF1 (IntAct/BioGRID) [PMID 26389662, 28443643, 28514442]; YTHDF2 (BioGRID) [PMID 28443643]; YTHDF3 (IntAct/BioGRID) [PMID 26389662, 28443643, 32296183]; YWHAE (BioGRID) [PMID 28443643]; YWHAG (BioGRID) [PMID 28443643]; YWHAH (BioGRID) [PMID 28443643]; YWHAZ (BioGRID) [PMID 28443643]; ZC3H15 (BioGRID) [PMID 26344197]; ZC3HAV1 (BioGRID) [PMID 28443643]; ZFPL1 (BioGRID) [PMID 28443643].
FAF1 is in a complex with NPLOC4 (IntAct) [PMID 11740563, 12847084, 14681455, 17202270, 22232657, 23226521 and 3 more]; UFD1 (IntAct) [PMID 11740563, 12847084, 14681455, 17202270, 22232657, 23226521 and 3 more]; VCP (IntAct) [PMID 11740563, 12847084, 14681455, 17202270, 21645854, 21739474 and 5 more].